microRNA set: intermembrane lipid transfer (GO:0120009)
Species: Mus musculus
Database: miEAA, GO Annotations indirect mature

microRNAs (28):
mmu-miR-1187 mmu-miR-1198-5p mmu-miR-129-5p mmu-miR-297a-5p mmu-miR-297b-5p mmu-miR-297c-5p mmu-miR-329-3p mmu-miR-34b-5p mmu-miR-362-3p mmu-miR-466a-5p mmu-miR-466d-5p mmu-miR-466e-5p mmu-miR-466f-3p mmu-miR-466h-5p mmu-miR-466i-3p mmu-miR-466i-5p mmu-miR-466j mmu-miR-466k mmu-miR-466l-5p mmu-miR-466m-5p mmu-miR-466n-5p mmu-miR-466p-5p mmu-miR-466q mmu-miR-467f mmu-miR-511-3p
mmu-miR-669f-3p mmu-miR-669m-5p mmu-miR-875-3p
